# gga-miR-449b-3p

Organism: Gallus gallus
Source: miRDB v6.0
Method: targets predicted by MirTarget, scored from 50 to 100; a score above 80 is most likely real

Predicted targets, score 80 to 90 (24):
ATP6V0C, AUH, CIPC, CWC27, FAM120C, GAS7, GPBP1L1, GPC4, LRRFIP1, MTMR6, NAV2, NUDCD1, RAB11FIP4, SGO1, SLC25A24, SLIT3, SYT4, TCP11X2, TES, TSPAN13, TTLL7, ULK2, USP42, WDR48

Predicted targets, score 90 to 100 (8):
- LECT1 (leukocyte cell derived chemotaxin 1)
- CDK8 (cyclin dependent kinase 8)
- PEX13 (peroxisomal biogenesis factor 13)
- WDR45B (WD repeat domain 45B)
- CCDC53 (coiled-coil domain containing 53)
- UBFD1 (ubiquitin family domain containing 1)
- RBFOX1 (RNA binding fox-1 homolog 1)
- ANKRD29 (ankyrin repeat domain 29)

Transcript models since retired from RefSeq, score 80 or more (23):
- XM_004945340
- XM_004945336
- XM_015294263
- XM_015294265
- XM_015294262
- XM_015291008
- XM_015294264
- XM_015294593
- XM_015289297
- XM_426077
- XM_015293582
- XM_015294594
- XM_015294589
- XM_015290497
- XM_015294595
- XM_015285389
- XM_015279914
- XM_414478
- XM_015289293
- XM_015289295
- XM_004945338
- XM_015293586
- XM_015295488
